Phenotype: proteasome-mediated ubiquitin-dependent protein catabolic process
Species: Danio rerio
Database: ZFIN single-gene phenotypes, by affected structure or process
Description: The chemical reactions and pathways resulting in the breakdown of a protein or peptide by hydrolysis of its peptide bonds, initiated by the covalent attachment of ubiquitin, and mediated by the proteasome.
Identifier: GO:0043161
Synonyms: proteasomal pathway; proteasomal ubiquitin-dependent protein breakdown; proteasomal ubiquitin-dependent protein catabolic process; proteasomal ubiquitin-dependent protein catabolism; proteasomal ubiquitin-dependent protein degradation
Parent terms: is a ubiquitin-dependent protein catabolic process; is a proteasomal protein catabolic process
Child terms with annotated genes: anaphase-promoting complex-dependent catabolic process (1); SCF-dependent proteasomal ubiquitin-dependent protein catabolic process (1)
Aspect: biological process

Genes whose perturbation gives this phenotype (3):
- vcp (valosin containing protein): (decreased occurrence) WT + MO4-vcp ZDB-PUB-180717-4
- psmc2 (proteasome 26S subunit, ATPase 2): (decreased rate) WT + MO1-psmc2 ZDB-PUB-100826-2
- psmd6 (proteasome 26S subunit, non-ATPase 6): (decreased rate) psmd6<rw619/rw619> ZDB-PUB-100826-2; (decreased rate) WT + MO1-psmd6 ZDB-PUB-100826-2

Further genes annotated to more specific terms (1):
fbxl22
